DENND1B (Homo sapiens): relations recorded in MSigDB transcription factor motif sets

DENND1B has its expression controlled by ALX1; BACH1; BACH2; FOXO4; GATA1; GATA6; HSF1; JUN; MYOD1; PDX1; POU2F1; TCF3; TEAD1; TRAF4; VSX1.